Organism: Homo sapiens
Source: Harmonizome dataset GO Biological Process Annotations 2025
Set type: biological process
Association: gene-biological process associations from curated gene annotations
Measurement: association by literature curation

Genes (14):
- POLGARF (POLG alternative reading frame)
- DNA2 (DNA replication helicase/nuclease 2)
- TOP3A (DNA topoisomerase III alpha)
- LONP1 (lon peptidase 1, mitochondrial)
- RRM1 (ribonucleotide reductase catalytic subunit M1)
- ENDOG (endonuclease G)
- TEFM (transcription elongation factor, mitochondrial)
- PARP1 (poly(ADP-ribose) polymerase 1)
- PRIMPOL (primase and DNA directed polymerase)
- POLG2 (DNA polymerase gamma 2, accessory subunit)
- MGME1 (mitochondrial genome maintenance exonuclease 1)
- RRM2B (ribonucleotide reductase regulatory TP53 inducible subunit M2B)
- TWNK (twinkle mtDNA helicase)
- LRIG3 (leucine rich repeats and immunoglobulin like domains 3)

Gene list: mitochondrial DNA metabolic process
The chemical reactions and pathways involving mitochondrial DNA. (Gene Ontology, GO_0032042)
Link: http://amigo.geneontology.org/amigo/term/GO:0032042
